Organism: Mus musculus
Source: miEAA, KEGG mature

microRNAs (124):
mmu-miR-101c mmu-miR-1187 mmu-miR-1192 mmu-miR-1195 mmu-miR-1198-5p mmu-miR-1199-5p mmu-miR-124-3p mmu-miR-125b-5p mmu-miR-129-5p mmu-miR-132-3p mmu-miR-133a-3p mmu-miR-136-5p mmu-miR-146a-5p mmu-miR-146b-5p mmu-miR-149-5p mmu-miR-150-5p mmu-miR-15a-5p mmu-miR-15b-5p mmu-miR-16-5p mmu-miR-17-5p mmu-miR-181a-5p mmu-miR-182-5p mmu-miR-185-5p mmu-miR-186-5p mmu-miR-1894-5p
mmu-miR-1907 mmu-miR-1930-5p mmu-miR-1943-5p mmu-miR-195a-5p mmu-miR-199a-5p mmu-miR-19b-3p mmu-miR-1a-3p mmu-miR-206-3p mmu-miR-208a-5p mmu-miR-20a-5p mmu-miR-2139 mmu-miR-22-3p mmu-miR-223-3p mmu-miR-24-3p mmu-miR-26a-5p mmu-miR-297a-5p mmu-miR-297b-3p mmu-miR-297b-5p mmu-miR-297c-5p mmu-miR-298-5p mmu-miR-29a-3p mmu-miR-29b-3p mmu-miR-29c-3p mmu-miR-301b-3p mmu-miR-3060-3p
mmu-miR-3061-3p mmu-miR-3065-5p mmu-miR-3070-2-3p mmu-miR-3070-3p mmu-miR-3081-3p mmu-miR-3084-3p mmu-miR-3089-5p mmu-miR-3097-5p mmu-miR-30e-5p mmu-miR-31-5p mmu-miR-320-3p mmu-miR-322-5p mmu-miR-329-3p mmu-miR-331-5p mmu-miR-335-3p mmu-miR-335-5p mmu-miR-340-5p mmu-miR-344d-3p mmu-miR-344e-3p mmu-miR-3471 mmu-miR-3473a mmu-miR-3473c mmu-miR-34a-5p mmu-miR-34b-5p mmu-miR-34c-5p
mmu-miR-362-3p mmu-miR-362-5p mmu-miR-376c-3p mmu-miR-410-3p mmu-miR-425-5p mmu-miR-449a-5p mmu-miR-449b mmu-miR-449c-5p mmu-miR-450b-5p mmu-miR-466a-5p mmu-miR-466d-5p mmu-miR-466e-5p mmu-miR-466f-3p mmu-miR-466i-3p mmu-miR-466i-5p mmu-miR-466k mmu-miR-466l-3p mmu-miR-466l-5p mmu-miR-466p-5p mmu-miR-467f mmu-miR-495-3p mmu-miR-497a-5p mmu-miR-5101 mmu-miR-5107-5p mmu-miR-511-3p
mmu-miR-5127 mmu-miR-5135 mmu-miR-532-3p mmu-miR-541-5p mmu-miR-582-3p mmu-miR-590-3p mmu-miR-654-3p mmu-miR-664-3p mmu-miR-665-3p mmu-miR-669d-5p mmu-miR-669e-5p mmu-miR-669f-3p mmu-miR-669h-3p mmu-miR-669k-3p mmu-miR-675-3p mmu-miR-706 mmu-miR-709 mmu-miR-760-5p mmu-miR-7b-5p mmu-miR-804 mmu-miR-882 mmu-miR-883a-5p mmu-miR-9-5p mmu-miR-96-5p

microRNA set: Viral life cycle - HIV-1
